NCI-H1734
Homo sapiens, Harmonizome dataset COSMIC Cell Line Gene CNV Profiles

disease: adenocarcinoma; non-small cell lung cancer (Cell Line Ontology, CLO_0008015)

Set type: cell line
Association: gene-cell line associations by copy number variation of gene across cell lines
Measurement: copy number variation by microarray

High copy number (265):
TCF20, CYP2D6, NDUFA6-DT, ARHGEF26-AS1, LINC02877, LOC441155, RAP2B, P2RY1, TMEM14EP, AADACL2, B3GALNT1, MBNL1-AS1, SUCNR1, MBNL1, OTOL1, NMD3, ARL14, PPM1L, SCARNA7, KPNA4, MIR4503, FOXA1, NFKBIA, PTCSC3, SLC7A14,
RALGAPA1, LINC00609, INSM2, BRMS1L, TTC6, CLDN11, SLC10A5, PKIA, ZC2HC1A, MIPOL1, SNX16, NKX2-8, PAX9, ZFAND1, MIR569, IMPA1, CHMP4C, SLC25A21-AS1, IL7, LOC100128164, GPR160, SEC62, SLC2A2, NKX2-1, SKIL,
TNIK, LOC101241902, PRKCI, PHC3, FABP12, MBIP, STMN2, SFTA3, FABP4, PMP2, FABP9, SAMD7, MRPS28, HEY1, FABP5, PAG1, MIR5708, NBAS, TPD52, LRRC31, LRRC34, ZBTB10, LRRIQ4, ACTRT3, TERC,
SLC25A21, MYNN, ZNF704, DPPA3, SRD5A1, LRRC14B, PLEKHG4B, NSUN2, IRX4, MIR4457, IRX2-DT, CCDC127, CLPTM1L, UBE2QL1, SLC12A7, NKD2, IRX2, SDHA, AHRR, MIR4635, LOC100506688, PDCD6, EXOC3-AS1, SLC9A3-OT1, SLC9A3,
EXOC3, MED10, LOC100996325, TRIP13, MIR4277, MRPL36, LINC02145, MIR4456, MIR4454, CEP72, SLC6A19, NDUFS6, TPPP, LPCAT1, SDHAP3, LOC728613, ADAMTS16, TERT, IRX1, SLC6A3, SLC6A18, CFAP90, ATPSCKMT, DAP, FASTKD3,
MTRR, ZDHHC11, CCT5, CMBL, ROPN1L-AS1, MARCHF6, ANKRD33B, ROPN1L, BASP1-AS1, LOC729506, MIR4636, MIR4458, SNORD123, ZNF622, SEMA5A, MARCHF11, BASP1, TAS2R1, RETREG1, MYO10, LOC401177, LOC100130744, MIR4637, ANKH, OTULINL,
DNAH5, GHR, LOC100506639, HMGCS1, LOC648987, CCL28, ZBTB35, FBXO4, LOC100132356, LOC153684, ANXA2R, RIMOC1, OXCT1, TRIO, CCDC152, C5orf34, MRPS30, TMEM267, SELENOP, FBXL7, PAIP1, HCN1, FGF10, NNT, LOC340107,
CAHM, PACRG-AS1, QKI, DKFZp451B082, JAM3, VPS26B, B3GAT1, B3GAT1-DT, GLB1L2, THYN1, ACAD8, LOC100128239, GLB1L3, NCAPD3, PACRG, SLC44A1, FSD1L, SLC25A51P1, EYS, MIR548H2, AADAC, PKP2, SI, YARS2, DDX11-AS1,
TSPAN11, DDX11, SLITRK3, BCHE, WDR49, SERPINI1, PDCD10, ZBBX, FLJ13224, OVOS2P, SINHCAF, LINC00941, GOLIM4, SNORA75, MIR551B, IPO8, CAPRIN2, EGFEM1P, CCDC91, MRPS35, MANSC4, MECOM, REP15, KLHL42, ETNK1,
PTHLH, C2CD5, PPFIBP1, SMCO2, C12orf71, BMAL2, MED21, TM7SF3, FGFR1OP2, INTS13, STK38L, BHLHE41, MIR920, RASSF8-AS1, TENT4A, MIR4278, RASSF8, SSPN, MIR4302, ITPR2, BRD9, LOC442132, LINC00477, ADCY2, SOX5,
LINC02909, BCAT1, IRAG2, LOC285692, ETFRF1, DNAI7, CTNND2, KRAS, PRDM9, CDH10, CDH9, PMCHL1, CDH12, GUSBP1, CDH18

Low copy number (2):
- MID1 (midline 1)
- BTNL3 (butyrophilin like 3)
